Cell type: Dendritic cell, Skin, Melanoma
Species: Homo sapiens
Database: CellMarker 2.0
Cell Ontology: CL:0000451
Papers: Immune checkpoint inhibitors increase T cell immunity during SARS-CoV-2 infection. Science advances 2021 (PMID 34407944)
Tissue: Skin
Condition: Melanoma

Marker genes (4):
- CD38 (CD38 molecule): experiment (PMID 34407944)
- HLA-DR: experiment (PMID 34407944)
- IL3RA (interleukin 3 receptor subunit alpha): reported as CD123; experiment (PMID 34407944)
- ITGAX (integrin subunit alpha X): reported as CD11C; experiment (PMID 34407944)
